Set: Enlarged Polycystic Ovaries
Species: Homo sapiens
Database: Harmonizome dataset DisGeNET Gene-Disease Associations
Link: https://www.disgenet.org/browser/0/1/0/C4024641
Set type: disease
Association: gene-disease associations curated from genetic association studies
Measurement: genetic association by data aggregation from genome-wide association and other genetic association studies

Genes (18):
- AKT1 (AKT serine/threonine kinase 1)
- CYB5A (cytochrome b5 type A)
- CYP11B1 (cytochrome P450 family 11 subfamily B member 1)
- CYP17A1 (cytochrome P450 family 17 subfamily A member 1)
- CYP19A1 (cytochrome P450 family 19 subfamily A member 1)
- ESR1 (estrogen receptor 1)
- FSHR (follicle stimulating hormone receptor)
- HSD3B2 (hydroxy-delta-5-steroid dehydrogenase, 3 beta- and steroid delta-isomerase 2)
- KLLN (killin, p53 regulated DNA replication inhibitor)
- PIK3CA (phosphatidylinositol-4,5-bisphosphate 3-kinase catalytic subunit alpha)
- POR (cytochrome p450 oxidoreductase)
- PRKAR1A (protein kinase cAMP-dependent type I regulatory subunit alpha)
- PTEN (phosphatase and tensin homolog)
- SDHB (succinate dehydrogenase complex iron sulfur subunit B)
- SDHC (succinate dehydrogenase complex subunit C)
- SDHD (succinate dehydrogenase complex subunit D)
- SEC23B (SEC23 homolog B, COPII component)
- STK11 (serine/threonine kinase 11)
